GOBP_TRANSMEMBRANE_TRANSPORT
Homo sapiens, MSigDB 2026.2.Hs, GO biological process

transmembrane transport

Exact source: GO:0055085

Members (1538):
SRI, WWP1, KCNMB3, SLC25A21, ABCA3, SELENON, RAP1A, CACNB3, TMEM63B, SLC25A42, PLCL2, SLC10A4, MIR208B, SLC2A12, NDUFA8, SLC34A3, SLC38A1, CHRNE, SLC30A10, SLCO4A1, UQCRFS1, ABCC10, SLC16A9, FGF21, TUSC3,
ATP7A, LRRC38, ATP2A2, UQCRC1, CHRNB2, SLC12A4, PRKACA, ATP5MG, GRIN2B, PPARD, VDAC1, AQP3, SLC25A12, SLC39A9, MT-ND4, CHRND, ABCG5, GJC1, COX5B, SLC6A15, F2RL3, MIR1-1, CLCA2, NALF1, HTR3E,
COX8A, CHRNA2, CLTCL1, SEC61G, CATSPER3, ANO10, COX5A, SLC44A3, TRPV3, SLC12A7, SLC12A9, KCNH6, SLC22A11, TOMM40, GSTO1, CCL21, ABCG2, ZDHHC13, SLC2A10, MPEG1, SLC1A7, PLCL1, SCN3B, SLC17A3, SLC25A37,
EDNRA, ACE2, SLC50A1, ITLN1, SLC17A4, CACNA2D4, LRRC52, GRIA3, MRS2, PLCH1, PKDREJ, ATP5PB, SCN10A, ANO3, ATP6V1F, ABCB9, MCOLN2, TRPV4, SRP54, NDUFA12, ATP6V0D1, SLC35G1, TMC7, ATP2A1, SLC5A6,
GABRG3, MIP, ATP6AP2, SLC75A1, THY1, FAIM2, CRBN, P2RX7, SUMO1, PRKAG2, SLCO1B3, MIR34B, PDE4B, GRIK5, SLCO2A1, CD19, SLC25A10, RNF5, GP1BB, NIPAL2, ZDHHC7, ATP6V1G1, ITPR2, ABCG1, SLC6A1,
SLC32A1, LASP1, C1QTNF12, ASIC3, SLC7A14, NDUFA9, SLC7A5P2, PLCG1, SLC2A5, KCNE5, AQP9, DDIT3, FYN, SLC22A1, TMEM43, AQP10, HNF1A, ANO1, SCN2A, SLC22A12, SLCO1B7, GRIN2C, BRAF, SLC25A30, SLC25A22,
CFTR, ABCB8, SLC45A3, SLC36A2, SLC38A10, KCNK15, NDUFS5, SLC22A15, MIR186, YWHAQ, MICU1, SEC63, VDAC3, KCNK17, SLC25A28, OTOP1, SLC41A2, HEPH, ATP2B2, ASPH, AKT2, SLC26A3, SLC35A3, PLCE1, SLC25A43,
PKD2L2, SLC2A13, SLC18B1, MIR143, UTRN, CD63, SMDT1, NDUFS8, ADAM23, GABRA6, ATP6V0D2, AQP11, ATOX1, SLC16A10, TMC6, SLC19A4P, P2RX6, SLC35A4, NALF2, AFG3L2, CACNA1G, KCNN2, NHERF1, GHITM, CDH17,
ABCA10, PCSK9, DRD1, CATSPER4, ABCA12, FXYD6P3, SLC35A2, CACNG8, SLC29A2, SLC39A5, SLC44A5, SLC4A8, PANX1, P2RX5, PDZK1, SLC38A5, SLC19A1, GSDMB, BCL2L1, GPHRB, KCNMB4, ABCC2, SSR2, PRNP, SLC43A2,
SLC38A11, CPT1B, KCNMA1, SLC15A5, SV2A, TRAM1L1, PANX3, CHP1, ANK3, C9, CYC1, ABCG8, HTR2A, GPER1, ATP1A3, AQP8, KCNN3, SLC25A1, SLC29A1, GJB5, RNASEK, GP1BA, FGF13, BSND, SLC6A3,
CACNA1A, HPN, TIMM17A, FXYD4, TRPM1, EDNRB, FFAR4, SLC26A8, CLCN2, ITPR3, GRID1, P2RX1, ATP6V1E2, SLC6A17, TIMM23, CASQ1, AKAP5, CD4, SLC9A4, OPRK1, POU4F2, SORBS1, DAPK1, SLC25A17, IL1B,
SLC2A2, LRRC8E, CNGA2, BCL2A1, TIMM21, NDUFB10, PPP3CC, NNT, SLC35B1, TOMM20, ANKH, SLC43A3, KCNH5, PACC1, CAB39, PIEZO1, MCOLN3, TMEM65, CNNM2, CAPN10, KCNJ8, SLC22A20P, HSPA9, CACNG1, SLMAP,
LCN2, ATP6V0A2, SLC13A1, TLR9, SLC25A48, TRPC7, CLCNKA, KCNC4, MT-ND6, NDUFB6, GABRD, OXSR1, SLC7A13, ATRAID, GABRR2, SLC4A2, KCNIP3, SLC28A2, UNC79, STK39, KCNT1, ADCYAP1R1, KCNA10, BIN1, GABRA1,
ANK2, CA2, MCL1, ATP2A3, KCNJ6, NDUFV3, MIR21, EMB, KCND1, SLC29A4, SLC8A3, SLC26A5, LETM1, AP3D1, SLC25A20, PEX10, KCNC3, SLC25A3, AGT, UQCR10, KCNA1, ATP1B3, SLC2A1, MIR192, ATP12A,
CXCL9, SLC13A2, OAZ2, OSBPL8, SLC25A15, SLC5A1, CCL19, STOM, ABCD3, SLC25A25, FASLG, TRPC4, MPC1, SVOPL, TRPC3, NDUFS1, VAMP2, SLC6A4, ADAM22, CAMK2D, CACNA2D3, CTSS, SLC30A6, HPCA, CACNA1D,
KCNJ16, SHOC2, ANXA6, HRC, TRIB3, P2RX3, PIM1, RHD, NFE2L2, LRP2, SLC7A6, NEK4, ATP10A, DMAC2L, SLC9B2, GABRQ, HCN4, C5, AQP12A, SLC18A1, THRSP, MIR326, NR4A3, VDAC2, MIR24-1,
SPNS1, SLC16A14, CLCN7, C8G, SLC1A4, ABCB6, SLC27A1, CALML3, CACNG2, ABCB11, OAZ3, SLC45A4, SCN5A, SLC22A23, GRM7, SLCO3A1, HCN1, TRARG1, DNLZ, CARTPT, PKD1L1, CHERP, SPNS3, ARL6IP5, TOMM20L,
SV2C, CACNA1B, SLC60A1, SLC38A3, AKT1, TRPV2, KCNK16, SLC25A41, GABRG2, TPTE2, KCNB1, TOMM34, SLC67A2, SPG7, GRIK1, GSDMC, JPH2, SLC9B1, CRACR2A, TOMM7, MT-ND3, MPC2, GH1, NEDD4, TMEM163,
CLN3, SV2B, HTR3A, CLDN17, SLC22A14, GJD4, SLC17A6, SLC10A6, UQCRH, SLC16A2, CRHR1, SLC25A24, SLC35A1, SLC17A7, NDUFB3, SLC4A4, TRIM37, HAMP, ISCU, PLCB2, AP4M1, ACTN4, SLC39A6, PRAF2, MRPL18,
MINK1, ATP13A1, ACACB, MT-ND2, MT-ATP8, GJA1, ATP5MC1, SLC30A7, KCNQ2, NDUFB8, KCNK18, ATP6V1B2, SLC4A1, CAV3, ANO5, SLC2A7, ABCC6, LMBRD1, NDUFB9, KCNK7, SELENOS, KCNT2, KCNA6, ABCA13, CHRNA7,
F2, SLC16A5, SLC24A4, OTOP3, PEX12, SPHK2, SLC6A12, SLC5A12, TMEM109, MIR185, SLC30A5, PTPN3, STAC, MIR34A, ASIC4, STIM2, CTNS, MS4A1, SLC35C1, SSR4, HPSE, ATP2C2, GAS6, DPP6, FXYD6,
NDUFB7, SLC38A2, COX7B, BAK1, SLC9B1P1, ABCC12, GSDME, EPO, GLRA1, ATP2B4, TMEM63A, HSP90AA1, RAB4B, TRPM8, PEX5, SLC9A5, CYBRD1, PKD2L1, MIR451A, GJA10, MICU3, AZIN1, MIR129-1, KCNK2, SLC35D4,
GPHRA, SLC38A8, CATSPER1, SLC35F6, SLC67A1, KCNG3, SLC25A16, CACNG7, MT-ATP6, ROMO1, SCN3A, NDUFC1, CRH, SLC1A1, NOS1, OCLN, MFSD1, CYB561, PANX2, ABCB5, KCNK4, ATP6V0B, WNK4, SLC29A3, KCNE2,
CACNB4, CUL5, SLC31A2, SLC9C2, FLVCR1, KCNA7, PKD1L3, SLC7A5P1, SLC5A3, SLC6A13, CBARP, GABRP, NDUFS2, SLC9A3, ATP13A4, PPP3R2, SNTA1, MIR200C, C6, PIK3R1, AQP2, CNGA3, CALHM2, BAX, GPM6A,
PEX1, DHRS7C, UBR3, NIPAL3, PEX16, SLC5A2, SLC7A11, SLC1A2, SLC9A7, SLC39A3, TMEM120A, SLC51A, SLC38A6, TMBIM6, CHRFAM7A, PPP3CB, RHAG, ATP6V1H, GABRA2, ATP13A2, KCNK12, KCND3, SLC5A4, SLC9A6, ATP7B,
OCA2, PML, SIRT6, PRRT1, NDUFA10, GABRB1, NDUFV1, MIR873, FMR1, GABRA3, SLC36A3, ANO9, SHROOM2, SLC35B3, FXYD2, SLC7A2, CACNA1H, PAM16, GRIA4, CCR5, LONP2, SLC36A1, ADIPOQ, G6PD, SFXN5,
CLCN4, CLDN16, CPT2, MMP9, SLC13A4, SLC30A3, SLC25A36, THBS1, NDUFA3, ATP1B2, SLC5A5, SLC25A27, HSPA4, F2R, SLC12A6, SLCO4C1, FLNA, MCUR1, SLC25A18, ATP4A, PRKCI, FKBP1C, SLC49A3, TAP2, SLC41A1,
HTR3D, RYR1, SLC25A45, SLC12A8, ABCA5, ATP6V0E1, CLDN3, SLC26A4, SLC25A29, PDE4D, SLC25A53, SLC39A14, GRIA1, STING1, GJA3, GABRA5, KCNJ1, INPP5K, SLC4A9, MFSD8, GJB2, CNGB1, SLC37A4, ATP2B1, TAP1,
CHRNA1, UQCRFS1P1, ATP6V1G3, ATP1A1, KCNJ4, SLC11A2, PDPK1, SLC6A19, KCNA5, CAV1, PPP3CA, ANO4, CLCN1, NDUFA7, PEX7, AMIGO1, CASQ2, ATP5PF, SLC39A7, IRS2, FXYD5, DMXL2, SLC6A20, SLC6A9, SLC45A1,
FXYD7, CCL3, CATSPER2, SEC61A2, SLC19A2, CTNND1, PEX14, ARL6IP1, LRRC8C, TCAF2, RGS4, KCNK13, HTR2C, GABRR1, SLC35E2B, KCNH8, ABCD4, ACSL5, TMEM37, SLC7A5, CREBL2, SLC39A2, CLCC1, GJB1, SLC2A9,
ATP6V0C, ADCY10, SLCO2B1, MT-ND5, COMMD1, CLIC2, SLC16A3, SLC28A1, SLC16A4, SLC6A18, LACRT, RNF185, TMEM165, OPRM1, DNAJC15, SLC17A9, TMC5, STIMATE, ERFE, COXFA4, SLC44A4, DRD2, NDUFS6, MT-CO2, MIR328,
RHBG, MAGT1, ATP2B3, TMBIM4, STAC3, ATP6V1D, SLCO1C1, SLC25A47, SLC25A14, ABCB7, GRINA, NIPAL4, APLNR, TIMM17B, LETM2, GABRB2, CHRNA5, UBASH3B, HTR3C, PIEZO2, SLC5A10, CALHM3, CHRNG, SLC23A1, KCNN4,
UCP3, P2RX2, TMC3, MFSD2A, SLC35D3, CHRNA10, AQP7B, RHCE, ATP1A4, PLP2, TRPM7, ANO8, NDUFS4, VDR, TIMM23B, SLC39A8, OPN3, KCNJ18, ATP6V1C2, TMC8, SCNN1G, MIR103A1, SLC35F1, ATP6V1E1, GJB7,
COX4I1, GABRE, SLC22A25, SLC22A13, GSDMD, C2CD5, SLC30A4, GJA4, SLC9A8, CDC50A, SLC23A3, SLC30A8, PLCH2, TCIRG1, SLC11A1, LCK, SLC39A11, ITGB3, SLC35D1, TMC1, MCUB, CX3CL1, SLC66A1, ATP1B4, SLC7A8,
SLC35B4, ORAI2, HCN2, KCNV1, SLC46A3, PSEN2, SLC1A3, PEX26, TPCN1, PLA2G1B, ITPR1, LYN, ATP10D, SLC38A9, UCP2, AQP7, SLC19A3, SLC1A5, SLC35E1, CASR, TRPV5, NDUFB1, AQP12B, TRDN, ASIC2,
ABCC3, MIR212, SLC5A8, CALHM1, MIR208A, SLC25A31, SLC24A1, NIPA2, CACNA2D2, PLCB1, AQP1, SLCO1B1, TMEM184B, CACNA2D1, SLC6A11, SLC25A4, ZACN, S100A6, SLC3A2, KCNC2, SYT1, KCNIP1, SLC8A1, LRRC8B, P2RY6,
IBTK, BEST3, LRRC8D, SLC22A9, TRPV1, PPBP, SLC9A1, SCN2B, KCNJ3, PRKCB, SLC39A1, KCNJ2, MIR210, TRPC6, JPH1, AKAP7, SLC26A9, TMEM245, ATP6V0A1, BEST2, KCNQ5, BPIFA1, SLC35E2A, AZGP1, SLC39A10,
CHRNA3, DNAJC19, CD36, ATP1A2, SLC39A13, SLCO6A1, STAC2, ATP6V1G2, TMEM63C, TNF, SCN9A, CACNA1C, KCNQ1, WNK3, CACNG6, SLC7A9, CRHBP, SLC25A52, CPT1A, CLCN6, KCNN1, SLC39A4, SSR1, MAIP1, XCL1,
CYB561A3, STRIT1, SLC41A3, SLC6A16, INS, ATP6V1B1, SLC26A1, KCNK1, SLC25A6, CLCN3, TRPM5, CTTNBP2NL, SLC22A3, TRAM2, CLIC4, PEX2, JPH4, ATP5PO, SLC2A6, GSTM2, SLC12A1, GRIA2, SLC35D2, PLN, NDUFA1,
NDUFC2, SRP14, SLC37A2, MIR499A, ABCD2, PEX39, SLC8B1, GABRB3, RGS9, BCL2L10, SLC14A1, SLC26A2, CCR7, NRBP2, TRPM3, DMD, TOMM22, SLC9D1, KCNA3, ABCA8, NTSR1, MPV17, CLCA1, SLC34A2, KCNJ10,
MT-ND1, CHRNB4, CCT8L2, SLC71A1, HTR2B, ATP5MF, UNC80, TMCO1, MCOLN1, ATP1B1, NOX5, TOMM70, ARPP19, UCP1, SLC15A2, NIPA1, SLC5A9, GNB2, SLC35B2, SLC35E3, TMEM38B, MT-CO3, COX7A1, MCU, BLOC1S3,
ATP6V0A4, CLIP3, MIR93, PKD1, RALBP1, SCN1B, SLC22A2, SLC12A5, SPNS2, KCNV2, SNAP25, NDUFA6, SLC25A5, CNNM4, CYB561D1, CACHD1, SLC15A1, SLC37A1, JPH3, KCNS3, SLC25A44, BCL2, SLC24A2, SCN4A, CLCN5,
NDUFV2, TRPC4AP, SLC9C1, SEC61B, KCNJ5, SLC2A4, KCNE4, ATPSCKMT, SLC26A10P, KCNA2, GJD3, TRAM1, MIR26A1, SLC36A4, RHOQ, SLC4A3, ANO7, KCNH3, SLC7A10, MIR9-1, SLC66A1LP, PKD1L2, ATP8A1, SLC35G3, SLC16A13,
SLC45A2, KCNG4, SLC2A11, RGS2, SLC44A2, NIPAL1, CXCL10, SLC25A23, ABCA7, ATP5MGL, FKBP1B, KCNA4, TOR2A, ABCA9, C8B, KCNQ3, KCNRG, GABRG1, SLC22A24, GJB6, SLC16A7, YWHAE, TMEM38A, ATP6V1C1, GJE1,
NDUFS7, PTH, CALM3, PTPRC, C7, APOL1, CALHM5, GRIN3B, ABCC1, SSR3, DPP10, USP9X, IGF1, SLC6A2, TST, TRPM2, ABCA2, SLC27A4, KCNIP4, ABCC8, SLC26A7, SLC60A2, GRID2, KCNH1, ABCC9,
SLC25A33, SLC6A5, MIR223, SLC33A2, AQP5, GSK3A, TMC2, KCNH4, MIR29B1, KCNIP2, GOPC, SLC22A16, GRIN2A, ABCG4, SCNN1D, SLC17A2, SLC25A2, KCNJ15, SFXN4, CACNG3, SLC25A40, SLC6A14, CLIC6, LRP6, KCNAB1,
TMEM94, GRIK3, TMEM266, GRPEL1, GP9, PTK2B, SLC5A7, NDUFA2, CNNM3, PTPRM, GABRR3, SLC22A31, OTOP2, SLC4A7, CERS1, ABCC5, DCD, CALM1, COX6B1, MIR508, CACNA1E, CNGA1, NDUFA5, PRKCE, SLC25A39,
HCN3, PLCG2, SLC35H1, KCNMB2, ANO2, TPTE, OAZ1, SLC17A1, KCNG1, FGF12, ATP5F1A, HSPA5, KCNK10, SLN, ABCD1, C3, GRIK2, SLC25A35, KCNK3, P2RX4, CACNA1I, TRPM6, MIR133A1, SLC44A1, ADAMTS8,
GRIK4, MT-CYB, KCNK5, SLC46A1, PMPCB, TMBIM1, KCNJ12, SLC20A1, SLC47A1, ABCB1, NDUFB4, SFXN3, SLC23A2, SLC71A2, FXYD1, SCN1A, GLRA3, PSEN1, NEDD4L, SLC25A32, TIMM50, DIAPH1, PTPN11, TMEM144, KCNB2,
SLC9A9, BOK, TMEM87A, RYR2, MTCO2P12, PLCB4, CNIH3, CACNG4, GJA8, ORAI1, SLC30A1, TRPC1, MIR107, ATP6V0E2, NOL3, CLCNKB, APPL1, SLC25A26, SLC12A3, CACNG5, ABCA4, TMEM184A, PID1, SLC37A3, LRRC55,
RTN2, ERO1A, SLC15A3, AKAP6, MFSD2B, RANGRF, ATP5MC3, CXCL11, SLC9A2, SLC6A7, SLC7A3, AZIN2, SLC18A2, SCN4B, SLC71A3P, SLC25A11, NPSR1, GRIN2D, GLRA2, CACNB2, PEX6, KCNK6, BDKRB1, KCNF1, ITGAV,
KCNC1, ATP13A5, FHL1, SLC25A51, C8A, SLC2A14, GRPEL2, GP5, KCNAB3, SLC22A4, NDUFB2, CLCA4, ASIC1, SLC49A4, LEP, WNK1, NOS1AP, TRPV6, SURF1, SESTD1, TMEM44, WNT3A, GJB4, SLC34A1, SLCO1A2,
SLC7A4, CLTRN, SLC16A11, SCNN1B, SLC17A5, SLC17A8, MICU2, SLC8A2, ATP5MC2, SLC46A2, CAPN3, ATP5ME, SCN7A, TTYH3, TGFB1, TMED10, KCNS1, PDZK1IP1, SLC5A11, SLC28A3, CHRNA6, TRPA1, FGF19, KCNE3, GPR155,
KCND2, ATP6V1A, FXYD3, CALHM6, SAMM50, ENPP1, GRIN3A, SLC16A8, SLC13A3, CALHM4, KCNH2, BEST1, XPR1, PER2, PPP3R1, GRB10, SFXN1, TMEM184C, NDUFB5, FLVCR2, LRRC26, COX7A2L, ATP11C, TTYH1, KCNU1,
SLC6A8, TCAF1, KCNJ9, MIR133B, SCARA5, ASIC5, ABCC4, TMC4, SLC22A7, SLC22A8, SLC26A6, SEC62, GRIN1, PRF1, TPCN2, SLC31A1, SLC26A11, SLC7A7, SCN8A, NCS1, SEC61A1, NALCN, RACGAP1, MT-ND4L, SCNN1A,
SCN11A, FKBP1A, GC, SLC16A12, CNGA4, ATP11B, IRS1, GSDMA, BEST4, SLC22A6, CLIC3, PLCB3, SLC2A8, GLRB, SLC1A6, CHRNA9, CALM2, CACNB1, RHCG, PEX13, SLC14A2, SLC30A9, FGF2, KCNMB1, CCDC51,
CXCR3, MMGT1, SLC33A1, ATP8B2, SLCO5A1, NPPA, KCNQ4, ABCA6, KISS1R, KCNH7, ATP6AP1, IFNG, CNNM1, GJA5, ATP5PD, CHRNB3, SLC40A1, TOMM40L, CEMIP, KCNG2, SLC15A4, SLC4A10, ATP8B1, ATP5F1B, KCNJ14,
KCNS2, SLC30A2, LGI1, SLC4A11, GRM6, NRBP1, SLC16A1, KCNJ11, GJB3, SLC22A5, TRPM4, CHGB, ABCC11, GJA9, GJC2, SLC2A3, SLC35F2, GABRA4, TTYH2, CNGB3, ACSL1, IL13, SLC39A12, MIR30D, TIMM44,
BCL2L2, SLC6A6, CHRNA4, LRRC8A, EDN1, MFSD12, SLC24A3, PNPT1, RYR3, HVCN1, SLC35A5, CNIH2, ATP13A3, SLC22A17, SLC18A3, WWP2, SLCO1B3-SLCO1B7, SNCA, SLC24A5, TMEM175, GJD2, MT-CO1, SVOP, MIR448, GJC3,
SLC47A2, CALCA, KCNJ13, ATP2C1, ANO6, DLG1, CHRNB1, SLC12A2, SLC25A13, SLC43A1, SLC20A2, SLC4A5, OSR1, CYB561D2, STIM1, ATP4B, CACNA1S, SLC35E4, APPL2, PKD2, KCNE1, ORAI3, TMEM150C, TRPC5, GPR35,
SLC51B, NIPSNAP2, AQP4, SLC25A38, SLC38A7, SCARB1, SLC25A19, KCNAB2, PEX5L, ABCB10, UBQLN1, ABCA1, CLIC1, SLC22A10, OSCP1, INSR, SFXN2, ITGB1, MPC1L, SLC38A4, KCNK9, SLC7A1, SLC13A5, ABCB4, ZFAND2B,
WNK2, PEA15, CACNA1F, RSC1A1, TSPO2, HTR3B, TESC, TIMM22, SLC16A6, AQP6, NDUFS3, MIR495, SLC3A1
